Organism: Homo sapiens
Source: ChEA3 tissue library, endocrine glands
Content: genes co-expressed with the factor in samples of this tissue

Co-expressed genes (300):
PENK, SEZ6L, SORCS3, FAM163B, HOXC10, KLF14, SLC6A2, INSM1, CHGB, TBX20, MRAP2, CALY, PHOX2B, CYP11B2, CHRNA3, CNTN1, ST8SIA3, KCNJ5, C1RL, ADGRA1, RP11-1113L8.2, PIRT, SHISA8, PHOX2A, NSG2,
ADGRV1, CACNA1E, HGF, DBH, NEUROD4, ADRA2C, LRRTM3, CBLN4, SLC47A1, KCNJ9, VAT1L, C7, SLC18A1, SFRP5, KCNK3, CCDC177, CACNG3, MOXD1, GOLM1, KCNK9, AKR1B1, PLCXD3, ALKAL2, PNMT, EMILIN1,
HS6ST1, EDNRB, STMN4, MTRNR2L2, DDC, ALAD, ADCYAP1R1, NGB, NDRG4, CSDC2, FNDC9, LAMC3, TH, DNER, VSTM2A, GHSR, FADS2, SLC23A2, C2CD2, HSD3BP2, BCAN, STEAP4, AADAC, RIT2, SREBF1,
ST3GAL4, SHISA7, ALPL, HSD3B2, PDZRN3, CTSD, PPFIA2, DDR2, KCNQ1, EPHX1, SSTR5, APOE, TMEM200C, NXPH1, VEGFD, CCDC69, PPP1R17, NPTX2, HAND2, KCNN2, FBLN5, SLC1A4, NFASC, RGS7BP, SPON1,
FERMT1, SLC10A4, IL27, AC000041.10, VTN, CES5A, GKN1, KIF26A, ASTN1, PTX4, DGKK, SLC37A2, CYP21A2, SLC46A1, AC138472.4, ADAMTSL2, PHYHIP, HOXA10, RUNDC3B, C14orf132, PDGFD, CRYBA2, KCNQ2, RP11-485B17.10, COQ8A,
NR5A1, SLC9A3P3, AC009336.19, HOXC5, SERPINA5, C4BPAP2, GPR6, TMEM179, CYP11B1, ATP2B3, ZNF275, GNS, RAB3C, C1R, SST, FHL5, FABP6, SDC3, PAMR1, CNTNAP5, ABCB1, CACNA1H, FOXN4, EVX1, FEV,
RTP2, TBC1D4, HOXB6, PDGFRA, GNG3, UNC5A, TSHZ2, NHERF1, HOXC8, NEFM, PGM5, QPCT, NKAIN1, C11orf96, HEPH, SYNPO, GASK1B, RGN, FBXL7, FAM43B, SYT6, APCDD1, PROKR1, KIAA0930, AQP7P3,
CREBL2, CAMK1, NR2F1, MYZAP, KCNK2, CPLX2, PLXNB3, CD14, WNT6, RP11-415I12.2, C1QTNF1, SCG2, COLEC11, CYB561A3, LSP1, CLVS2, HSD3BP1, MYO7A, SH3RF3, SLC16A9, TMOD1, GRID2, FNDC4, ITIH3, A2M,
RP1-20N18.4, AP2A1, MTRNR2L1, SEMA3B, GNG8, C3, LRRC4B, BABAM2, CYB5B, PRKCA, NID1, ARSF, HSPB7, C1orf21, MAP3K5, MVP, S1PR3, MTRNR2L12, SPON2, C2orf69P2, LUM, TMEM150C, MS4A8, AGTR1, SCGB1D2,
CALR4P, PTH1R, AOX1, TRPC7, LY6D, GALM, ALDH2, NEURL1B, GNAO1, PID1, CCN3, STARD10, RERG, ABCC3, NPY1R, CNN2P3, KLHL4, ALDH3A2, HAO2, PTGDS, ALAS1, TPBGL, PIK3R2, PAK5, RP11-386I14.2,
RIMS2, CELA1, KIF1A, ATPAF1, SLC40A1, ZNF444P1, IL1R1, MTMR11, ASB13, AGFG2, STAR, SEMA6A, KNDC1, AS3MT, MINPP1, SEPTIN4, GPC1, TCAF1P1, PTPRN, RARRES2, POU3F3, RAPGEF4, MRPS36P4, SYT4, DDX39BP2,
PLBD2, RP11-611O2.6, PLTP, PEBP1, CACNA1B, PDE2A, PABPC1L2B, ACADVL, FOSL2, CRHBP, FAM25A, CALN1, LRRC32, KNCN, C1S, EPB41L1, KCTD3, GPIHBP1, ITGA1, SLC51B, ATP4A, NPY5R, HSD3B1, SLC38A11, CCN4

Transcription factor: HAND1 (heart and neural crest derivatives expressed 1)
